Organism: Drosophila melanogaster
Source: FlyEnrichr library GO Biological Process 2018
Set type: genes annotated to a Gene Ontology biological process

Genes (51):
Gr63a, Gr36a, TrpA1, Gr22b, Gr28a, Gr59d, Gr22a, Gr22f, Gr92a, Gr94a, Gr47a, Gr10a, Gr77a, Gr59a, Gr57a, Gr98d, Gr93c, Gr39b, Gr93d, Gr59f, Gr58a, norpA, Gr23a, Gr66a, Gr43a,
Gr93b, Gr28b, Gr10b, Gr36c, Gr58b, Gr33a, Gr22e, Gr21a, Gr59e, Gr98b, Gr22c, Gr47b, Gr9a, Gr36b, Gr97a, Gr39a, Gr59b, Gr68a, Gr59c, Gr98c, Gr32a, Gr22d, Gr98a, Gr8a, Gr2a,
Gr93a

Gene set: sensory perception of bitter taste (GO:0050913)
